GO term: histone H3R17 methyltransferase activity
Species: Drosophila melanogaster
Database: Gene Ontology annotations
Description: Catalysis of the reaction: S-adenosyl-L-methionine + (histone H3)-arginine (position 17) = S-adenosyl-L-homocysteine + (histone H3)-N-methyl-arginine (position 17). This reaction is the addition of a methyl group to the arginine residue at position 17 of histone H3.
Identifier: GO:0035642
Synonyms: histone methylase activity (H3-R17 specific); histone methyltransferase activity (H3-R17 specific); histone-arginine N-methyltransferase activity (H3-R17 specific); histone-H3R17 methyltransferase activity
Parent terms: is a protein-arginine N-methyltransferase activity; is a histone H3 methyltransferase activity
Aspect: molecular function
Evidence codes: IBA biological aspect of ancestor; ISS sequence or structural similarity

Genes annotated directly (2):
- Art4 (Arginine methyltransferase 4): enables, ISS
- CG5013 (uncharacterized protein): enables, IBA
